Disease: infective endocarditis
Species: Rattus norvegicus
Database: Alliance of Genome Resources disease annotations
Description: An endocarditis that is characterized by inflammation of the endocardium caused by infectious agents.
Identifier: DOID:0060000
Synonyms: infective endocarditides
Parent terms: is a endocarditis; is a bacterial infectious disease; is a fungal infectious disease
Evidence codes: IEA electronic annotation

Associated genes (1):
- Tlr6 (toll-like receptor 6): implicated via orthology, IEA based on TLR6 (Hsa)
